# blood vessel maturation

Organism: Bos taurus
Source: Gene Ontology annotations
Aspect: biological process
Evidence codes: IBA biological aspect of ancestor; IEA electronic annotation; ISS sequence or structural similarity

A developmental process, independent of morphogenetic (shape) change, that is required for a blood vessel to attain its fully functional state.

Genes annotated directly (4):
- S1PR1 (sphingosine-1-phosphate receptor 1): involved in, ISS; IEA
- DDIT3 (DNA damage inducible transcript 3): involved in, ISS
- RECK (reversion inducing cysteine rich protein with kazal motifs): involved in, IBA
- LYL1 (LYL1 basic helix-loop-helix family member): involved in, IEA

Identifier: GO:0001955
Parent terms: is a anatomical structure maturation; part of blood vessel development
